prion loss: normal
Saccharomyces cerevisiae S288C, Saccharomyces Genome Database phenotype annotations

The conversion from the state of having prions to the state of being prion-free.

Genes whose perturbation gives this phenotype (1):
- APJ1 (Apj1p): overexpression, classical genetics PMID:17324933
